Organism: Homo sapiens
Source: Harmonizome dataset CCLE Cell Line Gene Expression Profiles
Set type: cell line
Association: gene-cell line associations by differential expression of gene across cell lines
Measurement: gene expression by microarray

High expression (290):
LOC100507140, PSORS1C2, SLMAP, JPH2, DUSP3, ZSWIM1, ZDHHC7, PSMA1, GSK3B, PARS2, BARX1, USP21, SLC35D4, TSG101, ATG12, TMEM44, PROSER2, FAM174B, SDR42E1, RAD18, DDHD2, GRAMD2A, MTHFSD, GJA5, GPC5,
TNFAIP1, OSER1, PFDN2, FMR1, ADAMTSL4, BTBD10, MPZL1, LOC100507033, PRDX6, KRABD1, CDK12, DEDD, NMNAT2, TCFL5, MGAM, F11R, SLC13A3, UEVLD, SPATA2, FBXL20, NR1D1, EIF4EBP1, PKN2, MYPN, C16orf95,
HCAR1, PIP4K2C, RNF180, TPX2, ITCH, MUTYH, TRAPPC2L, CST13P, ATP6V1A, G6PC3, SPACA9, PSMD3, CKS2, TMEM40, CDSN, PROM2, TM2D1, NEURL1, ETV4, ASH2L, TPD52L2, ALDH9A1, UBTD1, MPP2, METTL13,
TCTN2, MED24, EEF1AKMT3, UBE2C, SIRPB2, MANBAL, ZDHHC13, ANKRD13A, ZNF665, SUSD3, MED1, TEAD1, ORMDL3, OXTR, CALHM3, SACK1D, RIPOR1, SLC9A7, ACOT8, USP39, PARVA, PIGC, ZNF488, CENPN, TSTD1,
TSPAN31, PPIA, SLC71A2, LOC100507516, DNAH12, MAGEC2, ZNF354C, XDH, SPTY2D1, MAOA, JUN, UBE3B, METTL1, PHETA1, DNAJC5, NSD3, ZNF778, GBP3, NRAD1, COTL1, NOSIP, NDUFS2, RAB22A, CDK4, TSFM,
CEP70, BAG4, DNAL4, SAAL1, ZNF419, PPOX, MEAK7, SNX30, DLGAP4, RBMXL1, BHLHE40, CLIC3, GATB, SUN3, ARPC4, STAU1, P2RY6, DYNLRB2, AK8, WBP2, CHCHD6, HSD3B1, TM2D2, MAP6D1, HIGD1A,
NALCN, FHL2, MID2, TMEM182, KCTD5, YWHAB, LIMA1, ECM2, RPRD1B, PLPBP, DLK2, SELENOT, NIT1, JDP2, ADAM17, ERLIN2, ADIPOR2, CFAP263, ADCY3, TRAFD1, CHRDL1, SPIN1, SUCO, TP53RK, GTF2H1,
OS9, APOL6, ASAP3, MAPK9, KIAA0513, MON1B, CPNE3, TNFRSF18, CAPG, RNF114, LRRC8E, FBLN2, EHD1, CKAP5, SENP2, YTHDF1, ODAD3, CORO6, PFN2, ZNF204P, ALKAL2, ACSF2, PDE12, MIEN1, ANKRD2,
GPKOW, STAB1, LOC340017, CPAMD8, MED7, ECHDC3, MBTPS1, S100A5, STARD3, CACNB1, SHISA5, NF1, CNOT11, NAA50, INSL3, FEM1C, ELP4, SOX30, LSM1, HSPA1L, NANS, TDRP, SLC12A5, MESP1, LGALS3BP,
GRB7, ZNF501, ADAM9, SPAG5, LOC100507547, RNF181, ANO10, SUDS3, TSEN34, VAPB, TP53, NPTX1, NAV1, BRF2, L1CAM, GSDMD, FAM225A, ABHD8, KLK8, AURKA, SPATA9, FGD3, PPP1R9B, PAX6, CHMP1A,
FAHD2A, OLR1, DTX3, PLBD1, CBY1, GTF2B, UFC1, ATP23, TRAF6, CTDSP2, TMEM61, YPEL5, SIAH2, MAMDC2, ABI2, ADAM19, LOC401052, GALNS, SF3B6, ZNF415, ARHGAP27P1, HAND1, PTPN1, WDR31, ART4,
ERC1, ERBB2, RBSN, RLN2, UNC119, KYAT3, ADPRHL1, SDF2, SERGEF, LVRN, MARCHF9, RTF2, HDAC5, MAP1LC3B, VCL

Low expression (350):
ANAPC4 FERD3L LOC644656 OCIAD1 EIF4G2 DNAJC7 DHX15 BORCS8 AP4B1 LIAS BCAS2 GP5 MFSD6L RELCH C9orf50 TMEM161B CNST DMTF1 AARSD1 ANKRD19P SLC26A4 ATP5PB PRKACG FLJ30679 STXBP3
TMEM213 LOC90834 GPRC5D ZBED5 LOC100507520 EIF1 CDH16 CYSTM1 MTNR1B LINC01599 ZP1 EZH1 KAT2A LYSMD3 TMEM229B TAF10 CCDC43 LOC100506504 FHIP1B FAM13B COX7C MRPL53 GCK KMT2E TFB2M
BECN1 PHRF1 GAP43 STPG2 TEKT3 ZMAT2 SAFB2 FKBP11 N4BP2 ZC3H14 KDM8 EFTUD2 ZNF397 TRIM66 CCNH TPPP3 SEPSECS HAPLN4 CSDE1 GNRH2 LCN8 HARS2 CNNM1 ZNF839 SRSF11
TRMT61A ACSBG1 BRF1 LBX1 ANKRD65 C11orf58 ILKAP TAPT1 UBE2D2 RBPJ HERC2 FABP4 XCL1 ATPSCKMT SNORA25 MRPL23 SND1-IT1 ATG2B PSMA3-AS1 CASC3 KRI1 LOC728084 PSMC3IP DUSP13B AVIL
GPR50 INSYN2A YJU2B UBAP1L MLX SLC30A9 PNPT1 TMUB2 TMEM198 CPB2 RNASEH2C TRIT1 ARR3 ZNF830 ZNF236 ARMCX4 SEC11C RFPL1S KIAA1614 NLRP5 TFAP2E NAGLU GHDC ATP1A1-AS1 ADAM33
CES3 ZCCHC13 DENND1C TAOK2 COA3 MKRN7P MIR3682 A1CF NEU2 TNFRSF8 MAPT-AS1 C18ORF21 SIGLEC6 TREML4 UFSP2 JAKMIP1 LINC00597 GALNT17 ODF4 SPATA46 PGM2 DDX24 AKAP9 RABGGTB ARFIP2
CCAR1 MSH3 COA8 MARK3 TRIM63 AGGF1 TAS2R4 CEP63 GDAP1 WARS2 PKN3 CES1P1 PPP4R3A B4GALNT2 NCAM1 CD79B RPLP2 KCNS2 GNMT NDUFB1 MRPL17 HOATZ GIPC3 AMY2B UBE2K
ZNF195 MPHOSPH8 EDA L3MBTL4 HRAS TMEM101 DEAF1 LOC149373 RNASE6 MPHOSPH10 GJC2 HCCAT5 IGHV4-31 ATXN7L3 LINC00593 CEACAM4 USP47 EDEM3 GPM6B OLFM4 ODR4 CNIH3 LAMTOR5 SCNN1B VCPKMT
NMT1 LRRCC1 C4BPA VPS25 CLDN18 FAS-AS1 FAM124A FIMP1 VTI1A CBLL2 GARIN1A ZDHHC17 CCDC13 FCN2 PLA2G12B MTIF2 C1QB LINC00540 EIF5 TRBV25-1 FXYD6 SMARCE1 IGLON5 ADGRB1 SPTBN5
ZNF326 TMEM167A SMAD2 LTAP1 ATP5F1A TRAPPC8 ZFYVE16 LOC440028 CD163 NEMF ZBTB42 GATAD1 LINC01816 SRSF10 NKIRAS2 PLEKHA4 MEGF11 GP9 RFC1 AP2A2 LOC100131496 ANGPT1 TENT2 PUDP LGR5
MYO1A TAMALIN SLC6A3 MEF2A PROM1 DDX20 NCALD SMCP AGA ANKRD37 FXYD7 PHF14 WDR77 LRCH3 NUDT10 DHX8 BPTF RUNDC1 STIM2 CLEC3B TRMT13 EMC10 PAPOLA GNL2 GNAI3
NUDT18 ZNF638 IGSF1 C8orf74 PZP GARIN5A GPATCH8 CLEC2L SEPTIN7P2 IBSP AOC2 TDRG1 LOC100288152 NAP1L4 COMMD1 ENTREP1 ETAA1 LHFPL4 CTNND2 TRIP11 ZMYM2 MBD1 PPP2R5C DCAF4L2 PIDD1
EDRF1 LCORL XXYLT1 PROX1 DNM1P46 ANKUB1 ZC2HC1B CASKIN1 TMPRSS6 ZNF3 SNHG5 TTC36 IPO7 CETN3 MTA1 TGFB3 ERN2 TTLL10 TARBP1 FOXH1 ABCG5 TMEM220 NOP14-AS1 IGLV6-57 CBLN2
SFXN5 CMAS CNTFR RGMA RIC8A PRRT2 PPWD1 RRP8 CAPN12 HSPB2 VAMP1 KRTAP19-3 ZNF396 MOAP1 TAF7L RAD50 POC5 MAPRE2 RPS19BP1 ASH1L KRT25 MBLAC1 FRYL GDNF NEURL4

Set: JIMT1
